CCAR1 (Homo sapiens): relations recorded in MSigDB transcription factor motif sets

CCAR1 has its expression controlled by ARNT; FOXN1; MAX; MYC; NRF1; SREBF1; TCF3.